Organism: Homo sapiens
Source: Harmonizome dataset GO Biological Process Annotations
Set type: biological process
Association: gene-biological process associations from curated gene annotations
Measurement: association by literature curation

Genes (7):
- RAP1GDS1 (Rap1 GTPase-GDP dissociation stimulator 1)
- BCAP31 (B cell receptor associated protein 31)
- TGM2 (transglutaminase 2)
- BAK1 (BCL2 antagonist/killer 1)
- FIS1 (fission, mitochondrial 1)
- ATP2A1 (ATPase sarcoplasmic/endoplasmic reticulum Ca2+ transporting 1)
- BAX (BCL2 associated X, apoptosis regulator)

Gene set: negative regulation of endoplasmic reticulum calcium ion concentration
Any process that decreases the concentration of calcium ions in the endoplasmic reticulum. (Gene Ontology, GO_0032471)
Link: http://amigo.geneontology.org/amigo/term/GO:0032471
